Abnormal femoral epiphysis morphology
Homo sapiens, Human Phenotype Ontology gene annotations

An anomaly of a growth plate of a femur.

Identifier: HP:0006499
Synonyms: Abnormality of femoral epiphysis; Abnormality of thighbone end part
Parent terms: is a Abnormal femur morphology; is a Abnormal lower limb epiphysis morphology
Child terms with annotated genes: Irregular femoral epiphysis (10); Abnormality of the epiphysis of the femoral head (82); Abnormality of the distal femoral epiphysis (4)

Genes with this phenotype in their diseases (3):
- COL2A1 (collagen type II alpha 1 chain): Stickler syndrome type 1 (OMIM:108300)
- COMP (cartilage oligomeric matrix protein): Pseudoachondroplasia (ORPHA:750, occasional)
- HSPG2 (heparan sulfate proteoglycan 2): Schwartz-Jampel syndrome type 1 (OMIM:255800)

Further genes annotated to more specific terms (82):
- DYM (dymeclin)
- TSHB (thyroid stimulating hormone subunit beta)
- SLC5A5 (solute carrier family 5 member 5)
- EP300 (EP300 lysine acetyltransferase)
- HS2ST1 (heparan sulfate 2-O-sulfotransferase 1)
- TRPS1 (transcriptional repressor GATA binding 1)
- SKIC3 (SKI3 subunit of superkiller complex)
- CCN6 (cellular communication network factor 6)
- WNT5A (Wnt family member 5A)
- CDC6 (cell division cycle 6)
- TREX1 (three prime repair exonuclease 1)
- SRP54 (signal recognition particle 54)
- COL11A1 (collagen type XI alpha 1 chain)
- DVL1 (dishevelled segment polarity protein 1)
- FN1 (fibronectin 1)
- EXTL3 (exostosin like glycosyltransferase 3)
- SLC39A13 (solute carrier family 39 member 13)
- MIR140 (microRNA 140)
- B3GALT6 (beta-1,3-galactosyltransferase 6)
- RPL13 (ribosomal protein L13)
- COL11A2 (collagen type XI alpha 2 chain)
- DVL3 (dishevelled segment polarity protein 3)
- RSPRY1 (ring finger and SPRY domain containing 1)
- ADAMTSL2 (ADAMTS like 2)
- TPO (thyroid peroxidase)
- RAD21 (RAD21 cohesin complex component)
- EXT1 (exostosin glycosyltransferase 1)
- PLOD3 (procollagen-lysine,2-oxoglutarate 5-dioxygenase 3)
- TBX4 (T-box transcription factor 4)
- LHX4 (LIM homeobox 4)
- SLC26A2 (solute carrier family 26 member 2)
- IYD (iodotyrosine deiodinase)
- SIL1 (SIL1 nucleotide exchange factor)
- COL1A2 (collagen type I alpha 2 chain)
- PIK3C2A (phosphatidylinositol-4-phosphate 3-kinase catalytic subunit type 2 alpha)
- TINF2 (TERF1 interacting nuclear factor 2)
- LHX3 (LIM homeobox 3)
- HESX1 (HESX homeobox 1)
- IHH (Indian hedgehog signaling molecule)
- TG (thyroglobulin)
- COL9A1 (collagen type IX alpha 1 chain)
- BRF1 (BRF1 general transcription factor IIIB subunit)
- UNC45A (unc-45 myosin chaperone A)
- SBDS (SBDS ribosome maturation factor)
- SLC2A10 (solute carrier family 2 member 10)
- MATN3 (matrilin 3)
- PEX5 (peroxisomal biogenesis factor 5)
- NEK9 (NIMA related kinase 9)
- DUOX2 (dual oxidase 2)
- EFL1 (elongation factor like GTPase 1)
- POU1F1 (POU class 1 homeobox 1)
- RAB3GAP2 (RAB3 GTPase activating non-catalytic protein subunit 2)
- TRPV4 (transient receptor potential cation channel subfamily V member 4)
- RINT1 (RAD50 interactor 1)
- KIF22 (kinesin family member 22)
- TONSL (tonsoku like, DNA repair protein)
- CREBBP (CREB binding lysine acetyltransferase)
- IFT140 (intraflagellar transport 140)
- COG1 (component of oligomeric golgi complex 1)
- GNPTG (N-acetylglucosamine-1-phosphate transferase subunit gamma)
- FZD2 (frizzled class receptor 2)
- RET (ret proto-oncogene)
- DNAJC21 (DnaJ heat shock protein family (Hsp40) member C21)
- TSHR (thyroid stimulating hormone receptor)
- SMARCAL1 (SNF2 related chromatin remodeling annealing helicase 1)
- COL1A1 (collagen type I alpha 1 chain)
- CHST3 (carbohydrate sulfotransferase 3)
- ACAN (aggrecan)
- RNU4ATAC (RNA, U4atac small nuclear)
- SRCAP (Snf2 related CREBBP activator protein)
- ATP7A (ATPase copper transporting alpha)
- CANT1 (calcium activated nucleotidase 1)
- COL10A1 (collagen type X alpha 1 chain)
- GLB1 (galactosidase beta 1)
- TRAPPC2 (trafficking protein particle complex subunit 2)
- KIAA0586 (KIAA0586)
- UFSP2 (UFM1 specific peptidase 2)
- CSPP1 (centrosome and spindle pole associated protein 1)
- PCNT (pericentrin)
- AIFM1 (apoptosis inducing factor mitochondria associated 1)
- DUOXA2 (dual oxidase maturation factor 2)
- PROP1 (PROP paired-like homeobox 1)
